# positive regulation of protein oligomerization

Organism: Bos taurus
Source: Gene Ontology annotations
Aspect: biological process
Evidence codes: IEA electronic annotation

Any process that activates or increases the frequency, rate or extent of protein oligomerization.

Genes annotated directly: involved in, IEA (4):
HDAC6, ISG15, TRIM65, ZDHHC1

Further genes annotated to more specific terms (1):
ABCA3

Identifier: GO:0032461
Synonyms: up regulation of protein oligomerization; up-regulation of protein oligomerization; upregulation of protein oligomerization
Parent terms: is a positive regulation of protein-containing complex assembly; is a regulation of protein oligomerization
Regulates: positively regulates protein complex oligomerization
Child terms with annotated genes: positive regulation of protein homooligomerization (1)
